PMC4891818-srep27114-s5.xls-MARK2-symbol MARK2
Homo sapiens, Enrichr library Rummagene kinases

Study: PMC4891818
Set type: gene sets mined from supplementary tables of open-access papers
Resource: https://rummagene.com/

Genes (419):
ABCF1, ACTA2, ACTB, ACTBL2, ADAR, AGO1, AGO2, AGO3, AKAP13, ALB, ALYREF, ANKZF1, ANXA2, ANXA2P2, AP1B1, AP2A2, AP2B1, APOBEC3B, APOBEC3D, APOBEC3F, APOBEC3G, APOBEC3H, ARHGEF2, ASCC3, ASPH,
ATAD3A, ATAD3B, ATAD3C, ATP5F1A, ATXN2L, BAG2, BRIX1, C1QBP, CAD, CAPRIN1, CAPZA1, CAPZB, CAVIN1, CAVIN2, CCDC80, CDC42BPA, CDC5L, CEP170, CEP85L, CHTOP, CKAP4, CPSF1, CPSF6, CSDE1, CSTA,
DAP3, DAZAP1, DDB1, DDX1, DDX17, DDX18, DDX21, DDX3X, DDX47, DDX5, DDX52, DDX55, DDX56, DDX6, DDX60, DHX15, DHX30, DHX36, DHX57, DHX9, DIMT1, DLG5, DNAJC10, DNAJC13, DNAJC9,
DSP, DST, EBNA1BP2, EEF1A1, EEF1A1P5, EEF1A2, EIF2AK2, EIF2S1, EIF2S3, EIF2S3B, EIF3D, ELAVL1, ELOA, ERCC6, EXOSC10, EXOSC9, FAM120A, FLII, FUS, FXR1, FXR2, G3BP1, G3BP2, GEMIN5, GNL2,
GNL3, GNL3L, GPATCH4, GRSF1, GRWD1, GTF3C1, GTF3C3, GTPBP4, H1-1, H1-2, H1-5, HMMR, HNRNPA0, HNRNPA1, HNRNPA1L2, HNRNPA1L3, HNRNPA2B1, HNRNPA3, HNRNPAB, HNRNPC, HNRNPCL1, HNRNPCL2, HNRNPCL4, HNRNPD, HNRNPF,
HNRNPH1, HNRNPH3, HNRNPK, HNRNPM, HNRNPR, HNRNPU, HNRNPUL1, HRNR, HSP90AA1, HSP90AA4P, HSP90AB1, HSP90AB3P, HSPA1L, HSPA5, HSPA8, HSPA9, HSPD1, HSPH1, IARS1, IGF2BP1, IGF2BP2, IGF2BP3, ILF2, ILF3, IQGAP1,
KARS1, KIAA1217, KIF13B, KIF1C, KIF2A, KRT1, KRT10, KRT13, KRT14, KRT16, KRT2, KRT5, KRT6A, KRT6B, KRT6C, KRT71, KRT75, KRT78, KRT9, LAMA3, LAMA5, LAMB3, LAMC1, LAMC2, LARP1,
LARP4B, LGALS3BP, LRRC47, LRRC59, LSM12, LSM14B, LUC7L2, LYAR, MACF1, MAP3K20, MAP7D1, MARK1, MARK2, MARK3, MAST2, MATR3, MCTP2, MGST3, MKI67, MNDA, MOV10, MRPL15, MRPL22, MRPL23, MRPL49,
MRPS18B, MRPS21, MRPS22, MRPS23, MRPS27, MRPS31, MRPS5, MRPS9, MTCL1, MTCL2, MTDH, MTREX, MVP, MYBBP1A, MYO1A, MYO1B, MYO1C, MYO5A, NAP1L1, NCBP1, NEK8, NIFK, NOP16, NOP56, NPM1,
NSUN2, NUCLEOLIN, NUFIP2, NUSAP1, PABPC1, PABPC3, PABPC4, PAK1IP1, PHF6, PKM, PLEC, PLOD1, PLRG1, PNPLA6, POLR2E, POP1, PPP1CC, PPP2CA, PPP2R1A, PPP2R2A, PPP2R5E, PRDX1, PRKCI, PRKRA, PRPF19,
PRRC2C, PRSS1, PRSS2, PRSS3, PRSS3P2, PTBP1, PTCD3, PTPN14, PUF60, PURA, PURB, PWP1, PYHIN1, PYM1, QDPR, RAB11FIP2, RACGAP1, RACK1, RAE1, RBBP4, RBM28, RBM4, RBMS2, RBMXL2, RCN2,
REEP3, REEP4, RFC1, RFC2, RPL10A, RPL10L, RPL11, RPL12, RPL13, RPL13A, RPL14, RPL15, RPL18, RPL18A, RPL19, RPL22, RPL23, RPL23A, RPL24, RPL27, RPL27A, RPL28, RPL3, RPL30, RPL31,
RPL35A, RPL36, RPL36A, RPL36AL, RPL37A, RPL37AP8, RPL38, RPL4, RPL5, RPL6, RPL7A, RPL8, RPL9, RPLP0, RPLP0P6, RPLP1, RPLP2, RPN1, RPS10, RPS11, RPS13, RPS14, RPS15, RPS15A, RPS16,
RPS17, RPS19, RPS2, RPS20, RPS23, RPS24, RPS25, RPS27, RPS27L, RPS3, RPS3A, RPS4X, RPS5, RPS6, RPS7, RPS8, RPS9, RRBP1, RRP8, RRS1, RSBN1, RTCA, RTCB, RTRAF, RUVBL1,
S100A9, SACK1D, SART3, SEC16A, SF3B2, SF3B3, SFN, SLC25A43, SLC25A5, SMARCA5, SPATS2, SQSTM1, SRP14, SRPK1, SRSF2, SRSF3, SRSF7, STAU1, STRAP, SYNCRIP, TAF15, TBL2, TCP1, TFAM, TFG,
THRAP3, TJP1, TNRC6A, TOP1, TRA2B, TRIM28, TRIP12, TRMT1L, TRMT6, TRMT61A, TSLIG3A, TSR1, TTN, TUBA1C, TUBA4A, TUBB, TUBB1, TUBB4B, TUFM, UPF1, UQCRC2, USP10, UTP14A, UTP14C, VCL,
VCP, WDR5, WDR6, WDR77, XRCC5, XRCC6, YBX1, YBX3, YME1L1, YTHDC2, YWHAB, YWHAE, YWHAG, YWHAH, YWHAQ, YWHAZ, ZC3HAV1, ZCCHC8, ZFP36L2
